Organism: Bos taurus
Source: Gene Ontology annotations
Aspect: biological process
Evidence codes: IEA electronic annotation; ISS sequence or structural similarity

Genes annotated directly (3):
- CLDN18 (claudin 18): involved in, ISS; IEA
- SFTPD (surfactant protein D): involved in, ISS
- TCF21 (transcription factor 21): involved in, ISS

Genes annotated directly: involved in, IEA (5):
- PKDCC (protein kinase domain containing, cytoplasmic)
- IGFBP5 (insulin like growth factor binding protein 5)
- BLOC1S6 (biogenesis of lysosomal organelles complex 1 subunit 6)
- BMPR2 (bone morphogenetic protein receptor type 2)
- STRA6 (signaling receptor and transporter of retinol STRA6)

Further genes annotated to more specific terms (1):
FGF10

GO term: lung alveolus development
The process whose specific outcome is the progression of the alveolus over time, from its formation to the mature structure. The alveolus is a sac for holding air in the lungs; formed by the terminal dilation of air passageways.
Identifier: GO:0048286
Synonyms: alveolarization; alveologenesis
Parent terms: is a animal gross anatomical part developmental process; part of lung development
Child terms with annotated genes: lung saccule development (2)
